Gene list: msrb3
Organism: Homo sapiens
Source: Harmonizome dataset GeneRIF Biological Term Annotations
Set type: biological term
Association: gene-biological term associations from literature-supported statements describing functions of genes
Measurement: association by literature curation
methionine sulfoxide reductase B3. The protein encoded by this gene catalyzes the reduction of methionine sulfoxide to methionine. This enzyme acts as a monomer and requires zinc as a cofactor. Several transcript variants encoding two different isoforms have been found for this gene. One of the isoforms localizes to mitochondria while the other localizes to endoplasmic reticula. [provided by RefSeq, Jul 2010] (NCBI Entrez Gene Database, 253827)

Genes (3):
- RAPGEF2 (Rap guanine nucleotide exchange factor 2)
- NFIX (nuclear factor I X)
- MSRB3 (methionine sulfoxide reductase B3)
